vascular dementia
Xenopus tropicalis, Alliance of Genome Resources disease annotations

A dementia that involves impairments in cognitive function caused by problems in blood vessels that feed the brain.

Identifier: DOID:8725
Synonyms: acute onset vascular dementia; Arteriosclerotic Dementia; arteriosclerotic dementias; Binswanger's Disease; Binswanger's Encephalopathy; Binswanger Disease
Parent terms: is a dementia; is a intracranial arteriosclerosis; is a cerebrovascular disease; is a Leukoencephalopathies
Child terms with annotated genes: CADASIL (3)
Evidence codes: IEA electronic annotation

Associated genes (40):
- plg (plasminogen): marker via orthology, IEA based on LPA (Hsa)
- srebf2 (sterol regulatory element binding transcription factor 2): implicated via orthology, IEA based on SREBF2 (Hsa)
- mapk1 (mitogen-activated protein kinase 1): marker via orthology, IEA based on Mapk1 (Rno)
- nox1 (NADPH oxidase 1): implicated via orthology, IEA based on Nox1 (Rno)
- grin2a (glutamate receptor, ionotropic, N-methyl D-aspartate 2A): marker via orthology, IEA based on GRIN2A (Hsa)
- pon2 (paraoxonase 2): implicated via orthology, IEA based on PON2 (Hsa)
- grin1 (glutamate ionotropic receptor NMDA type subunit 1): marker via orthology, IEA based on GRIN1 (Hsa)
- nefl (neurofilament light chain): marker via orthology, IEA based on NEFL (Hsa)
- hspa1l (heat shock protein family A (Hsp70) member 1 like): implicated via orthology, IEA based on HSPA1A (Hsa)
- il1b (interleukin 1 beta): marker via orthology, IEA based on IL1B (Hsa)
- LOC105946938 (interleukin-1 beta-like): marker via orthology, IEA based on IL1B (Hsa)
- cdk5 (cyclin-dependent kinase 5): marker via orthology, IEA based on Cdk5 (Rno)
- ntrk2 (neurotrophic receptor tyrosine kinase 2): marker via orthology, IEA based on Ntrk2 (Rno)
- gpx1 (glutathione peroxidase 1): marker via orthology, IEA based on Gpx1 (Rno)
- grin2b (glutamate receptor, ionotropic, N-methyl D-aspartate 2B): marker via orthology, IEA based on GRIN2B (Hsa)
- bdnf (brain-derived neurotrophic factor): marker via orthology, IEA based on Bdnf (Rno)
- snca (synuclein alpha): marker via orthology, IEA based on SNCA (Hsa)
- mtor (mechanistic target of rapamycin kinase): marker via orthology, IEA based on Mtor (Rno)
- tp53 (tumor protein p53): marker via orthology, IEA based on Tp53 (Rno)
- gclm (glutamate-cysteine ligase, modifier subunit): implicated via orthology, IEA based on GCLM (Hsa)
- igf1 (insulin like growth factor 1): marker via orthology, IEA based on Igf1 (Rno); IEA based on IGF1 (Hsa)
- rps6 (ribosomal protein S6): marker via orthology, IEA based on Rps6 (Rno)
- mmp2 (matrix metallopeptidase 2): marker via orthology, IEA based on Mmp2 (Rno)
- sncg (synuclein gamma): marker via orthology, IEA based on SNCG (Hsa)
- sst (somatostatin, gene 1): marker via orthology, IEA based on Sst (Rno)
- eif4e (eukaryotic translation initiation factor 4E): marker via orthology, IEA based on Eif4e (Rno)
- hspa1b (heat shock protein family A (Hsp70) member 1B): implicated via orthology, IEA based on HSPA1A (Hsa)
- gsk3b (glycogen synthase kinase 3 beta): implicated via orthology, IEA based on Gsk3b (Rno)
- mapt (microtubule associated protein tau): implicated via orthology, IEA based on Mapt (Rno)
- hsp70 (heat shock 70kDa protein): implicated via orthology, IEA based on HSPA1A (Hsa)
- tnf (tumor necrosis factor): implicated via orthology, IEA based on TNF (Hsa)
- igf1r (insulin like growth factor 1 receptor): implicated via orthology, IEA based on IGF1R (Hsa)
- creb1 (cAMP responsive element binding protein 1): implicated via orthology, IEA based on Creb1 (Rno)
- avp (arginine vasopressin): marker via orthology, IEA based on Avp (Rno)
- kdrl (kinase insert domain receptor like): marker via orthology, IEA based on Flt1 (Rno)
- rpgrip1l (RPGRIP1-like): implicated via orthology, IEA based on RPGRIP1L (Hsa)
- flt1 (fms-related tyrosine kinase 1): marker via orthology, IEA based on Flt1 (Rno)
- atp5f1a (ATP synthase F1 subunit alpha): marker via orthology, IEA based on ATP5F1A (Hsa)
- epo (erythropoietin): marker via orthology, IEA based on Epo (Rno)
- fgfr1 (fibroblast growth factor receptor 1): marker via orthology, IEA based on Fgfr1 (Rno)

Further genes annotated to more specific terms (3):
htra1 htra4 notch3
